Organism: Gallus gallus
Source: Gene Ontology annotations
Aspect: molecular function
Evidence codes: IEA electronic annotation; ISS sequence or structural similarity

Genes annotated directly (2):
- SLC38A2 (solute carrier family 38 member 2): enables, ISS
- SLC6A9 (solute carrier family 6 member 9): enables, IEA

GO term: glycine:sodium symporter activity
Enables the transfer of a solute or solutes from one side of a membrane to the other according to the reaction: glycine(out) + Na+(out) = glycine(in) + Na+(in).
Identifier: GO:0015375
Parent terms: is a neutral L-amino acid:sodium symporter activity; is a organic acid:sodium symporter activity; is a glycine transmembrane transporter activity
